Organism: Danio rerio
Source: Alliance of Genome Resources disease annotations
Evidence codes: IEA electronic annotation; TAS traceable author statement

Associated genes (69):
- ulk1a (unc-51 like autophagy activating kinase 1a): marker via orthology, IEA based on Ulk1 (Rno)
- ccl38.1 (chemokine (C-C motif) ligand 38, duplicate 1): marker via orthology, IEA based on CCL2 (Hsa); IEA based on Ccl2 (Rno)
- hspa5 (heat shock protein family A (Hsp70) member 5): marker via orthology, IEA based on Hspa5 (Rno)
- chia.1 (chitinase, acidic.1): marker via orthology, IEA based on Chit1 (Rno)
- adipor2 (adiponectin receptor 2): marker via orthology, IEA based on Adipor2 (Rno)
- adra2a (adrenoceptor alpha 2A): marker via orthology, IEA based on ADRA2A (Hsa)
- cyp7a1 (cytochrome P450 family 7 subfamily A member 1): marker via orthology, IEA based on CYP7A1 (Hsa)
- cd68 (CD68 molecule): marker via orthology, IEA based on CD68 (Hsa)
- acaca (acetyl-CoA carboxylase alpha): marker via orthology, IEA based on Acaca (Rno)
- sphk2 (sphingosine kinase 2): implicated, TAS (wcm2) PMID:30718751
- chia.2 (chitinase, acidic.2): marker via orthology, IEA based on Chit1 (Rno)
- col1a1a (collagen, type I, alpha 1a): marker via orthology, IEA based on Col1a1 (Rno)
- serpinf1 (serpin peptidase inhibitor, clade F (alpha-2 antiplasmin, pigment epithelium derived factor), member 1): implicated via orthology, IEA based on SERPINF1 (Hsa)
- sod1 (superoxide dismutase 1, soluble): marker via orthology, IEA based on Sod1 (Rno)
- chia.4 (chitinase, acidic.4): marker via orthology, IEA based on Chit1 (Rno)
- atg7 (ATG7 autophagy related 7 homolog (S. cerevisiae)): marker via orthology, IEA based on Atg7 (Rno)
- nr1h4 (nuclear receptor subfamily 1, group H, member 4): marker via orthology, IEA based on NR1H4 (Hsa), Nr1h4 (Rno)
- atg12 (ATG12 autophagy related 12 homolog (S. cerevisiae)): marker via orthology, IEA based on Atg12 (Rno)
- acer3 (alkaline ceramidase 3): marker via orthology, IEA based on ACER3 (Hsa)
- tlr4ba (toll-like receptor 4b, duplicate a): marker via orthology, IEA based on Tlr4 (Rno)
- irf5 (interferon regulatory factor 5): marker via orthology, IEA based on IRF5 (Hsa)
- sod2 (superoxide dismutase 2, mitochondrial): implicated via orthology, IEA based on SOD2 (Hsa) | marker via orthology, IEA based on Sod2 (Rno)
- smad4a (SMAD family member 4a): marker via orthology, IEA based on SMAD4 (Hsa)
- nfe2l2a (nfe2 like bZIP transcription factor 2a): marker via orthology, IEA based on Nfe2l2 (Rno)
- chia.5 (chitinase, acidic.5): marker via orthology, IEA based on Chit1 (Rno)
- bnip3lb (BCL2 interacting protein 3 like b): marker via orthology, IEA based on Bnip3l (Rno)
- bnip3la (BCL2 interacting protein 3 like a): marker via orthology, IEA based on Bnip3l (Rno)
- apoa1a (apolipoprotein A1a): marker via orthology, IEA based on Apoa1 (Rno) | implicated via orthology, IEA based on APOA1 (Hsa)
- col1a1b (collagen, type I, alpha 1b): marker via orthology, IEA based on Col1a1 (Rno)
- htr2b (5-hydroxytryptamine receptor 2B): implicated via orthology, IEA based on HTR2B (Hsa)
- ripk3 (receptor-interacting serine-threonine kinase 3): marker via orthology, IEA based on RIPK3 (Hsa)
- krt18a.1 (keratin 18a, tandem duplicate 1): implicated via orthology, IEA based on Krt18 (Mmu) | marker via orthology, IEA based on KRT18 (Hsa), Krt18 (Rno); IEA based on KRT18 (Hsa)
- il6 (interleukin 6 (interferon, beta 2)): implicated via orthology, IEA based on IL6 (Hsa) | marker via orthology, IEA based on Il6 (Rno)
- dre-mir-21-2 (microRNA 21-2): marker via orthology, IEA based on MIR21 (Hsa)
- amfra (autocrine motility factor receptor a): implicated via orthology, IEA based on Amfr (Mmu)
- nwd1 (NACHT and WD repeat domain containing 1): implicated via orthology, IEA based on Nwd1 (Mmu)
- krt18a.2 (keratin 18a, tandem duplicate 2): marker via orthology, IEA based on KRT18 (Hsa)
- apoa1b (apolipoprotein A1b): implicated via orthology, IEA based on APOA1 (Hsa) | marker via orthology, IEA based on Apoa1 (Rno)
- atg5 (ATG5 autophagy related 5 homolog (S. cerevisiae)): marker via orthology, IEA based on Atg5 (Rno)
- smad4b (SMAD family member 4b): marker via orthology, IEA based on SMAD4 (Hsa)
- nos2a (nitric oxide synthase 2a, inducible): marker via orthology, IEA based on Nos2 (Rno)
- tnfa (tumor necrosis factor a (TNF superfamily, member 2)): marker via orthology, IEA based on Tnf (Rno)
- cldn1 (claudin 1): marker via orthology, IEA based on CLDN1 (Hsa), Cldn1 (Rno)
- scdb (stearoyl-CoA desaturase b): marker via orthology, IEA based on Scd (Rno)
- mhc1uba (major histocompatibility complex class I UBA): marker via orthology, IEA based on Azgp1 (Rno)
- nos2b (nitric oxide synthase 2b, inducible): marker via orthology, IEA based on Nos2 (Rno)
- ccl35.1 (chemokine (C-C motif) ligand 35, duplicate 1): marker via orthology, IEA based on CCL5 (Hsa)
- ccl38.6 (chemokine (C-C motif) ligand 38, duplicate 6): marker via orthology, IEA based on Ccl2 (Rno); IEA based on CCL2 (Hsa)
- krt18b (keratin 18b): implicated via orthology, IEA based on Krt18 (Mmu) | marker via orthology, IEA based on KRT18 (Hsa); IEA based on KRT18 (Hsa), Krt18 (Rno)
- cpt1aa (carnitine palmitoyltransferase 1Aa (liver)): marker via orthology, IEA based on Cpt1a (Rno)
- mc4r (melanocortin 4 receptor): implicated via orthology, IEA based on Mc4r (Mmu)
- gpbar1 (G protein-coupled bile acid receptor 1): marker via orthology, IEA based on Gpbar1 (Rno)
- chia.3 (chitinase, acidic.3): marker via orthology, IEA based on Chit1 (Rno)
- birc2 (baculoviral IAP repeat containing 2): marker via orthology, IEA based on BIRC3 (Hsa)
- il10 (interleukin 10): marker via orthology, IEA based on Il10 (Rno) | implicated via orthology, IEA based on IL10 (Hsa)
- srebf1 (sterol regulatory element binding transcription factor 1): marker via orthology, IEA based on Srebf1 (Rno)
- scd (stearoyl-CoA desaturase (delta-9-desaturase)): marker via orthology, IEA based on Scd (Rno)
- dre-mir-21-1 (microRNA 21-1): marker via orthology, IEA based on MIR21 (Hsa)
- mir223 (microRNA 223): marker via orthology, IEA based on MIR223 (Hsa)
- pdgfrb (platelet-derived growth factor receptor, beta polypeptide): marker via orthology, IEA based on Pdgfrb (Rno)
- pink1 (PTEN induced kinase 1): marker via orthology, IEA based on Pink1 (Rno)
- ccl35.2 (chemokine (C-C motif) ligand 35, duplicate 2): marker via orthology, IEA based on Ccl2 (Rno); IEA based on CCL5 (Hsa)
- icam3 (intercellular adhesion molecule 3): marker via orthology, IEA based on ICAM1 (Hsa)
- prkn (parkin RBR E3 ubiquitin protein ligase): marker via orthology, IEA based on Prkn (Rno)
- amfrb (autocrine motility factor receptor b): implicated via orthology, IEA based on Amfr (Mmu)
- vwf (von Willebrand factor): marker via orthology, IEA based on VWF (Hsa)
- lepr (leptin receptor): implicated via orthology, IEA based on LEPR (Hsa); IEA based on Lepr (Rno)
- pck1 (phosphoenolpyruvate carboxykinase 1 (soluble)): marker via orthology, IEA based on Pck1 (Rno)
- cyp7a1b (cytochrome P450, family 7, subfamily A, polypeptide 1b): marker via orthology, IEA based on CYP7A1 (Hsa)

Disease: metabolic dysfunction-associated steatohepatitis
A metabolic dysfunction-associated steatotic liver disease characterized by the presence of inflammation with hepatocyte injury such as ballooning, with or without fibrosis.
Identifier: DOID:0080547
Synonyms: MASH; NASH; non-alcoholic steatohepatitis; nonalcoholic steatohepatitis
Parent terms: is a metabolic dysfunction-associated steatotic liver disease
